DrugBank Drug Targets
Organism: Homo sapiens
Source: Harmonizome
Sets of proteins targeted by drugs by manual literature curation

ADA (Vidarabine)
CHRNA3, CHRNB4, CYP19A1, CYP3A7, OPRM1 (Levomethadyl Acetate)
FURIN (Pirfenidone)
CHEK1 (3-(1H-BENZIMIDAZOL-2-YL)-1H-INDAZOLE)
CHRM1, CHRM3 (Mepenzolate)
CYP19A1, CYP2B6, CYP2E1 (Bifonazole)
MMP3 (3-[(4'-cyanobiphenyl-4-yl)oxy]-N-hydroxypropanamide)
ESR1, PGR (Ethynodiol)
VDR (Seocalcitol)
HRH1 (Methdilazine)
FGF1 (Sucrose Octasulfate; An oligosaccharide sulfate that has formula C12H22O35S8. (Chemical Entities of Biological Interest Ontology, CHEBI_45560))
OPRK1, TRPA1, TRPM8, TRPV3 (Menthol)
CYP3A5, NR3C1, SERPINA6 (Beclomethasone; A 17alpha-hydroxy steroid that is prednisolone in which the hydrogens at the 9alpha and 16beta positions are substituted by a chlorine and a methyl group, respectively. (Chemical Entities of Biological Interest Ontology, CHEBI_3001))
TYMS (NB1011)
ADRB1, ADRB2 (Levobunolol; A cyclic ketone that is 3,4-dihydronaphthalen-1-one substituted at position 5 by a 3-(tert-butylamino)-2-hydroxypropoxy group (the S-enantiomer). A non-selective beta-adrenergic antagonist used (as its hydrochloride salt) for treatment of glaucoma. (Chemical Entities of Biological Interest Ontology, CHEBI_6438))
HMOX1 (1-(adamantan-1-yl)-2-(1H-imidazol-1-yl)ethanone)
AR (Oxandrolone; An oxa-steroid that has formula C19H30O3. (Chemical Entities of Biological Interest Ontology, CHEBI_7820))
ABCB1, CYP2J2, CYP3A5, CYP3A7, HRH1, KCNH2 (Astemizole)
CYP1A1, CYP2C19, CYP2C8, CYP3A5, CYP4A11, TRDMT1 (Pentamidine; A diether compound consisting of pentane-1,5-diol with both hydroxyls bearing 4-amidinophenyl groups. (Chemical Entities of Biological Interest Ontology, CHEBI_45081))
ACE, ACE2, SLC15A1 (Lisinopril; A dipeptide that has formula C21H31N3O5. (Chemical Entities of Biological Interest Ontology, CHEBI_43755))
THRA, THRB (KB2115)
ADRA1A, ADRA1B, ADRA1D, CYP1A2, MAOA (Phenylephrine; A member of the class of the class of phenylethanolamines that is 2-(methylamino)ethanol substituted by a 3-hydroxyphenyl group at position 1. (Chemical Entities of Biological Interest Ontology, CHEBI_8093))
ADRA1A, ADRA1B, ADRA1D, CYP3A4, KCNH2 (Alfuzosin; A tetrahydrofuranol that has formula C19H27N5O4. (Chemical Entities of Biological Interest Ontology, CHEBI_51141))
DDC (CHF-1512)
RAB5A (S-Oxymethionine)
INSR (NN344)
SCN5A (Moricizine)
MAOA, MAOB (Bufotenine)
SRC (N-(4-PHENYLAMINO-QUINAZOLIN-6-YL)-ACRYLAMIDE)
NR3C1 (Clocortolone)
